Organism: Bos taurus
Source: Gene Ontology annotations
Aspect: biological process
Evidence codes: ISS sequence or structural similarity

Genes annotated directly (1):
- MEST (mesoderm specific transcript): involved in, ISS

GO term: radial glia-guided pyramidal neuron migration
The radial migration of a pyramidal neuron along radial glial cells.
Identifier: GO:0140650
Synonyms: radial glia-dependent neuronal migration
Parent terms: is a neuron migration
